Organism: Homo sapiens
Source: Harmonizome dataset CTD Gene-Chemical Interactions
Set type: chemical
Association: gene-chemical associations by manual literature curation
Measurement: association by literature curation

Genes (24):
- AHR (aryl hydrocarbon receptor)
- AQP9 (aquaporin 9)
- ARNT (aryl hydrocarbon receptor nuclear translocator)
- CDK2 (cyclin dependent kinase 2)
- CDKN1B (cyclin dependent kinase inhibitor 1B)
- CEBPA (CCAAT enhancer binding protein alpha)
- CEBPB (CCAAT enhancer binding protein beta)
- CEBPE (CCAAT enhancer binding protein epsilon)
- CSF3R (colony stimulating factor 3 receptor)
- CXCL8 (C-X-C motif chemokine ligand 8)
- CXCR1 (C-X-C motif chemokine receptor 1)
- CYP1A1 (cytochrome P450 family 1 subfamily A member 1)
- CYP1B1 (cytochrome P450 family 1 subfamily B member 1)
- H1-2 (H1.2 linker histone, cluster member)
- HDAC1 (histone deacetylase 1)
- IFNG (interferon gamma)
- IL6 (interleukin 6)
- ITGB2 (integrin subunit beta 2)
- MYC (MYC proto-oncogene, bHLH transcription factor)
- NCF1 (neutrophil cytosolic factor 1)
- PRAM1 (PML-RARA regulated adaptor molecule 1)
- RARB (retinoic acid receptor beta)
- RB1 (RB transcriptional corepressor 1)
- SPI1 (Spi-1 proto-oncogene)

Gene list: indirubin
Link: http://ctdbase.org/detail.go?type=chem&acc=C027185
